Organism: Drosophila melanogaster
Source: FlyBase phenotype annotations (phenotypic class, or the anatomical structure affected)

Genes whose perturbation gives this phenotype (8):
- cora (coracle): cora<14> (third instar larval stage) PMID:35394012
- Dyb (Dystrobrevin): Dyb<11> (larval stage) PMID:30904609
- Fmr1 (Fragile X messenger ribonucleoprotein 1): Fmr1<Δ50M> (third instar larval stage) PMID:35394012
- iav (inactive): iav<hypoB-1> (third instar larval stage) PMID:25451193; iav<3621> (third instar larval stage) PMID:25451193
- l(3)neo38 (lethal (3) neo38): l(3)neo38<CRISPR> (third instar larval stage) PMID:33171098
- mir-8 (mir-8 stem loop): mir-8<Δ> (embryonic stage) PMID:25135978
- ReepA (Receptor expression enhancing protein A): ReepA<541> (larval stage) PMID:31803000
- stau (staufen): stau<1> (third instar larval stage) PMID:35394012

Further genes annotated to more specific terms (28):
beta4GalNAcTA DAAM Fas3 Grip if insc KaiR1D kon LanB1 lola myo mys numb Pen Poxm rho robo1 Sec5 SH3PX1 sli Smn Sol1 tey Tig tok
unc-13 vg vnd

Phenotype: A1-7 ventral longitudinal muscle cell
Any muscle cell (FBbt:00005074) that is part of some A1-7 ventral longitudinal muscle (FBbt:00058429).
Identifier: FBbt:00000601
Synonyms: A1-7 VL cell
Parent terms: is a ventral longitudinal muscle cell; is a A1-7 longitudinal muscle cell; is a ISN innervated muscle cell of A1-7; part of A1-7 ventral longitudinal muscle
Child terms with annotated genes: muscle cell of A1-7 ventral longitudinal muscle 1 (9); muscle cell of A1-7 ventral longitudinal muscle 2 (4); muscle cell of A1-7 ventral longitudinal muscle 3 (16); muscle cell of A1-7 ventral longitudinal muscle 4 (12); abdominal 1 ventral longitudinal muscle cell (3); abdominal 2 ventral longitudinal muscle cell (7); abdominal 3 ventral longitudinal muscle cell (7); abdominal 4 ventral longitudinal muscle cell (7); abdominal 5 ventral longitudinal muscle cell (7); abdominal 6 ventral longitudinal muscle cell (7); abdominal 7 ventral longitudinal muscle cell (7)
